RBMS1
Homo sapiens, miEAA, NPInter mature

microRNAs (157):
hsa-miR-1306-3p, hsa-miR-1224-3p, hsa-miR-523-3p, hsa-miR-1914-3p, hsa-miR-1321, hsa-miR-300, hsa-miR-489-3p, hsa-miR-4328, hsa-miR-31-3p, hsa-miR-3145-3p, hsa-miR-3119, hsa-miR-497-3p, hsa-miR-4282, hsa-miR-3121-3p, hsa-miR-26b-3p, hsa-miR-522-3p, hsa-miR-15a-3p, hsa-miR-183-3p, hsa-miR-4782-5p, hsa-miR-139-3p, hsa-miR-759, hsa-miR-586, hsa-miR-181a-3p, hsa-miR-216a-3p, hsa-miR-4261,
hsa-miR-1297, hsa-miR-876-3p, hsa-miR-15b-3p, hsa-miR-3148, hsa-miR-502-3p, hsa-miR-4277, hsa-miR-3130-3p, hsa-miR-668-3p, hsa-miR-342-3p, hsa-miR-200b-3p, hsa-miR-520a-3p, hsa-miR-548b-3p, hsa-miR-519b-3p, hsa-miR-649, hsa-miR-548f-3p, hsa-miR-105-3p, hsa-miR-519c-3p, hsa-miR-485-3p, hsa-miR-493-3p, hsa-miR-382-5p, hsa-miR-202-3p, hsa-miR-1207-3p, hsa-miR-16-1-3p, hsa-miR-551b-3p, hsa-miR-98-5p,
hsa-miR-335-3p, hsa-miR-570-3p, hsa-miR-19a-3p, hsa-miR-1323, hsa-miR-493-5p, hsa-miR-383-5p, hsa-miR-361-3p, hsa-miR-7-2-3p, hsa-miR-518e-3p, hsa-miR-6835-3p, hsa-miR-548o-3p, hsa-miR-136-3p, hsa-miR-491-3p, hsa-miR-129-5p, hsa-miR-26a-2-3p, hsa-miR-219a-1-3p, hsa-miR-3681-3p, hsa-miR-4770, hsa-miR-525-3p, hsa-miR-22-3p, hsa-miR-4465, hsa-miR-3184-3p, hsa-miR-1305, hsa-miR-143-3p, hsa-miR-3140-3p,
hsa-miR-141-3p, hsa-miR-450a-1-3p, hsa-miR-488-3p, hsa-miR-149-3p, hsa-miR-221-3p, hsa-miR-518d-3p, hsa-miR-4458, hsa-miR-3167, hsa-miR-3128, hsa-miR-375-3p, hsa-miR-582-3p, hsa-miR-219a-5p, hsa-miR-203a-3p, hsa-miR-2278, hsa-miR-548e-3p, hsa-miR-101-3p, hsa-miR-423-5p, hsa-miR-589-3p, hsa-miR-6838-5p, hsa-miR-28-3p, hsa-miR-888-3p, hsa-miR-21-3p, hsa-miR-208b-3p, hsa-miR-1912-3p, hsa-miR-205-3p,
hsa-miR-299-3p, hsa-miR-664a-3p, hsa-miR-548a-3p, hsa-miR-29a-3p, hsa-miR-513a-3p, hsa-miR-548x-3p, hsa-miR-517-5p, hsa-miR-4500, hsa-miR-384, hsa-miR-548p, hsa-miR-520c-3p, hsa-miR-511-5p, hsa-miR-549a-3p, hsa-miR-487a-3p, hsa-miR-3120-3p, hsa-miR-626, hsa-miR-625-3p, hsa-miR-18a-3p, hsa-miR-519a-3p, hsa-miR-4314, hsa-miR-154-3p, hsa-miR-3133, hsa-miR-4644, hsa-miR-548c-3p, hsa-miR-516a-3p,
hsa-miR-96-3p, hsa-miR-875-3p, hsa-miR-1249-3p, hsa-miR-577, hsa-miR-518f-3p, hsa-miR-526a-5p, hsa-miR-3153, hsa-miR-27b-3p, hsa-miR-922, hsa-miR-18b-5p, hsa-miR-548g-3p, hsa-miR-424-3p, hsa-miR-1262, hsa-miR-4257, hsa-miR-501-3p, hsa-miR-195-3p, hsa-miR-340-3p, hsa-miR-545-3p, hsa-miR-633, hsa-miR-200a-3p, hsa-miR-381-3p, hsa-miR-2115-3p, hsa-miR-129-2-3p, hsa-miR-3163, hsa-miR-19b-1-5p,
hsa-miR-6088, hsa-miR-208a-3p, hsa-miR-490-3p, hsa-miR-4270, hsa-miR-380-3p, hsa-miR-921, hsa-miR-500a-3p
